# peptidase inhibitor activity

Organism: Caenorhabditis elegans
Source: Gene Ontology annotations
Aspect: molecular function
Evidence codes: IDA direct assay; IEA electronic annotation

Binds to and stops, prevents or reduces the activity of a peptidase, any enzyme that catalyzes the hydrolysis peptide bonds.

Genes annotated directly (1):
- sbt-1 (Neuroendocrine protein 7B2): enables, IDA PMID:9726255

Genes annotated directly: enables, IEA (7):
F54E2.2 R12A1.3 C08G9.2 T27E4.5 kal-1 lev-9 T28C12.6

Further genes annotated to more specific terms (62):
agr-1, B0222.5, bli-5, C02F12.5, C10G8.2, C10G8.3, C34F6.1, C39B5.5, C49H3.16, C54D10.10, cpg-23, cpi-1, cpi-2, cri-2, crim-1, csp-3, E01G6.1, F13D2.1, F22E12.1, F29G6.1, F30H5.3, F32D8.7, F47E1.2, F47E1.4, F53B1.8,
K02G10.5, K10D3.4, K11D12.11, K11D12.13, K11D12.6, K11D12.7, K12G11.6, mec-1, mec-9, mig-6, mlt-11, piit-1, spon-1, srp-1, srp-2, srp-3, srp-6, srp-7, srp-8, T21D12.12, T21D12.7, T22F7.3, tag-196, tag-290, tep-1,
timp-1, W05B2.2, Y43F8B.3, Y49G5A.1, Y55F3BR.2, Y57E12AR.1, Y70G10A.3, ZC504.1, ZC84.1, ZC84.6, ZK287.4, ZK813.6

Identifier: GO:0030414
Parent terms: is a enzyme inhibitor activity; is a peptidase regulator activity
Child terms with annotated genes: endopeptidase inhibitor activity (64)
